Organism: Homo sapiens
Source: TargetScanHuman 8.0
Method: default predictions from seed matches in 3' UTRs; a lower score predicts stronger repression

Cumulative weighted context++ score -0.4 or lower (83):
- ERRFI1 (ERBB receptor feedback inhibitor 1)
- PPP4R2 (protein phosphatase 4 regulatory subunit 2)
- SNAP25 (synaptosome associated protein 25)
- ZBTB35 (zinc finger and BTB domain containing 35)
- MSN (moesin)
- MMD (monocyte to macrophage differentiation associated)
- HMGB3 (high mobility group box 3)
- CCNJ (cyclin J)
- LCA5 (lebercilin LCA5)
- IMMP2L (inner mitochondrial membrane peptidase subunit 2)
- NOG (noggin)
- CNN3 (calponin 3)
- FLI1 (Fli-1 proto-oncogene, ETS transcription factor)
- PRKACB (protein kinase cAMP-activated catalytic subunit beta)
- TMOD3 (tropomodulin 3)
- ELOC (elongin C)
- APOO (apolipoprotein O)
- VASH2 (vasohibin 2)
- CDK17 (cyclin dependent kinase 17)
- SLC35F4 (solute carrier family 35 member F4)
- MCFD2 (multiple coagulation factor deficiency 2, ER cargo receptor complex subunit)
- YWHAG (tyrosine 3-monooxygenase/tryptophan 5-monooxygenase activation protein gamma)
- AP1S2 (adaptor related protein complex 1 subunit sigma 2)
- HIPK3 (homeodomain interacting protein kinase 3)
- DZIP1 (DAZ interacting zinc finger protein 1)
- MOSMO (modulator of smoothened)
- PTPN21 (protein tyrosine phosphatase non-receptor type 21)
- TENT4B (terminal nucleotidyltransferase 4B)
- POGLUT2 (protein O-glucosyltransferase 2)
- RASSF8 (Ras association domain family member 8)
- CRKL (CRK like proto-oncogene, adaptor protein)
- ZEB2 (zinc finger E-box binding homeobox 2)
- ELAVL2 (ELAV like RNA binding protein 2)
- ZNF532 (zinc finger protein 532)
- NTF3 (neurotrophin 3)
- TMEFF2 (transmembrane protein with EGF like and two follistatin like domains 2)
- C6orf120 (chromosome 6 open reading frame 120)
- GTF2E1 (general transcription factor IIE subunit 1)
- SLC14A1 (solute carrier family 14 member 1 (Kidd blood group))
- RECK (reversion inducing cysteine rich protein with kazal motifs)
- RANBP10 (RAN binding protein 10)
- LHFPL6 (LHFPL tetraspan subfamily member 6)
- ZFAND6 (zinc finger AN1-type containing 6)
- LIN7B (lin-7 cell polarity scaffold B)
- XKR8 (XK related 8)
- RAP1B (RAP1B, member of RAS oncogene family)
- SESN1 (sestrin 1)
- CRTAP (cartilage associated protein)
- WAPL (WAPL cohesin release factor)
- NR5A2 (nuclear receptor subfamily 5 group A member 2)
- GMFB (glia maturation factor beta)
- YPEL2 (yippee like 2)
- INTS8 (integrator complex subunit 8)
- NOVA1 (NOVA alternative splicing regulator 1)
- LBR (lamin B receptor)
- ZFPM2 (zinc finger protein, FOG family member 2)
- PAIP2 (poly(A) binding protein interacting protein 2)
- OSTM1 (osteoclastogenesis associated transmembrane protein 1)
- SMIM5 (small integral membrane protein 5)
- FEZ2 (fasciculation and elongation protein zeta 2)
- MARCKS (myristoylated alanine rich protein kinase C substrate)
- GPM6A (glycoprotein M6A)
- PSAT1 (phosphoserine aminotransferase 1)
- PRDM16 (PR/SET domain 16)
- ZEB1 (zinc finger E-box binding homeobox 1)
- RBFOX3 (RNA binding fox-1 homolog 3)
- DNAJB5 (DnaJ heat shock protein family (Hsp40) member B5)
- EPS8 (EGFR pathway substrate 8, signaling adaptor)
- PCLAF (PCNA clamp associated factor)
- RAP2C (RAP2C, member of RAS oncogene family)
- CEP41 (centrosomal protein 41)
- LPAR1 (lysophosphatidic acid receptor 1)
- PMAIP1 (phorbol-12-myristate-13-acetate-induced protein 1)
- PTHLH (parathyroid hormone like hormone)
- B3GNT1
- CFL2 (cofilin 2)
- SERPINI1 (serpin family I member 1)
- BNC2 (basonuclin zinc finger protein 2)
- CNEP1R1 (CTD nuclear envelope phosphatase 1 regulatory subunit 1)
- RP6-24A23.6
- SEC23A (SEC23 homolog A, COPII component)
- FAM8A1 (family with sequence similarity 8 member A1)
- USP27X (ubiquitin specific peptidase 27 X-linked)

Score from -0.4 to -0.2 (348):
ABI2, ACE2, ACVR1C, ADAMTS3, ADD3, ADIPOR2, AEBP2, AGFG1, AMOTL2, ANLN, ANP32B, ARGLU1, ARHGAP19, ARHGAP6, ARHGEF3, ARID4B, ARIH1, ARL2BP, ARL5A, ARL6IP6, ASF1A, B3GNT2, BAG5, BAG6, BAP1,
BASP1, BAZ2B, BCLAF3, BDP1, BHLHE41, BTF3L4, C11orf87, C2orf15, CACUL1, CALU, CASTOR2, CBL, CCDC82, CCNYL1, CCSER1, CDH11, CDH20, CDK2, CDKN1B, CEBPD, CERS6, CERT1, CFAP97, CHRDL1, CHST9,
CITED2, CKAP4, CKLF, CLASP1, CLIC4, CNKSR3, CNOT7, CNTFR, COPS8, CORO1C, CSRNP3, CTD-2510F5.6, CTDSPL2, CUL4A, CYRIB, CYTH1, DCBLD2, DGKA, DIRAS2, DNAJB9, DNAJC3, DNAJC5, DNMT3B, DUSP1, E2F3,
EFNA1, EGLN1, EIF2S1, ELF2, ELL2, ENSA, ERI1, ETS1, EVI5, FAM219A, FAM81A, FBXL17, FBXO30, FBXO33, FBXW7, FHOD1, FLII, FLJ20373, FN1, FNBP4, FOXF1, FOXG1, FRMD4B, FSCN1, FSTL1,
FUBP1, FUBP3, FXR1, FXR2, G6PC1, GAL3ST1, GARRE1, GATA4, GIT2, GJC1, GLI3, GLIS2, GNAQ, GNPDA1, GOLGA7, GOLM2, GPR146, GPR158, GPR27, GRAP2, GUCY1A1, GXYLT1, HAPSTR1, HDHD2, HLF,
HMBOX1, HNRNPD, HNRNPH1, HNRNPU, HS2ST1, HS3ST1, HS3ST3A1, HSPA13, HSPA9, IAH1, IDS, IER5, IKBKB, ING2, IQCJ-SCHIP1, ITM2B, JKAMP, JUN, KBTBD6, KCTD15, KDM7A, KDR, KHDRBS1, KIAA0040, KIAA0087,
KIF13A, KLF10, KLF12, KLF4, KLF6, KLHL14, LARP1B, LFNG, LMAN1, LMO7, LOX, LRP1B, LRP4, MAP3K5, MAP4K3, MAPRE1, MARCHF6, MATCAP2, MBLAC2, MBNL3, MBOAT2, MEX3B, MFAP5, MGAT2, MIB1,
MIEF1, MMD2, MMP16, MSL2, MTFR1, MTSS2, MXD3, MXD4, MYB, MYLK, NANOS1, NBR1, NCOA2, NCS1, NDN, NEDD1, NEGR1, NFIA, NFIB, NFYA, NLGN4X, NRBP1, NREP, NRG1, NUDT4,
NUP35, NXPH1, NYAP1, OCLN, ORMDL3, OSBPL11, PALM2AKAP2, PAM, PAN3, PCDH8, PCMTD1, PCNP, PCSK2, PDIK1L, PEDS1, PEDS1-UBE2V1, PFDN4, PHACTR3, PHF21B, PHF6, PI4K2B, PIGM, PIK3CA, PIN1, PKIA,
PLCG1, PLCL1, PLPP3, PLPP6, PLPPR1, PLS3, POLR1F, PPFIA1, PPM1F, PPP1R18, PPP2CA, PPP2R5E, PPP6R3, PRKAR1A, PRKAR2B, PSIP1, PSPH, PTPN12, PUM2, RAB11FIP2, RAB18, RAB21, RAB37, RABEP1, RANBP9,
RAPGEF2, RBM12B, RDH10, RELN, REV1, RHOA, RHOT1, RIC1, RIMKLB, RND3, RNF2, RPS6KB1, RSPRY1, RUSC2, S100PBP, SCAMP1, SCD, SCHIP1, SCOC, SCRT2, SECISBP2L, SELENOK, SEMA3F, SEMA6D, SERINC1,
SGCE, SGIP1, SIRAL1, SIX1, SIX3, SLC16A2, SLC30A5, SLC35E2B, SLC39A14, SLC6A1, SLC6A11, SLIT2, SLITRK1, SLK, SMARCAD1, SMG8, SNAI2, SNAPC1, SNX30, SOX1, SOX2, SPART, SPATS2L, SPTSSA, SRSF1,
SRSF10, SSR3, STRN, SUGT1, SULF1, SURF4, SYDE1, SYS1, TAF12, TAOK3, TBC1D12, TBK1, TCAIM, TFAP2A, THAP1, TLL2, TMCC1, TMEM17, TMEM170A, TMEM170B, TMEM229B, TMEM237, TMEM33, TOB1, TRAPPC8,
TRIM33, TRIM44, TSC22D1, TSC22D2, TTC33, UBE2D1, UBE2I, UBE2V1, UBE2W, USF3, USP25, VEGFA, VTI1B, WASF3, WDR91, WIPF3, XKR6, ZBTB7C, ZBTB8A, ZCCHC24, ZDHHC17, ZNF423, ZSWIM4

Score weaker than -0.2, or not scored (763):
ZC3H12C SHROOM4 GABRB3 TIGD2 RAB23 PMPCB ZC3H15 CDK16 ARRDC3 DUSP7 APLP2 ELK4 SUZ12 INHBA PAQR5 THRB WDR45B ARID4A FRMD5 N4BP2 NRIP1 MGA FGD1 ITPR1 ERG
CDR2L ZYG11B AMFR DMRT2 PTPN11 GOLGA1 ELK3 SPAG9 ANO5 SCN8A ZNF148 EIF2B5 KLHL3 ZBTB8B TMEM178A SLC2A14 TRMT10B USH1G REL FSAF1 MTF2 NFIC RBM20 FAM241A PI4KB
HEG1 ASH1L LYSMD3 ZNF280C MLLT3 UNC119B JAG2 PLK2 MRTFB INPP4A EXOC6B HDAC4 SINHCAF SETD9 C6orf62 UBE2R2 LRP1 CASKIN1 DNAJC18 CYP1B1 SH3GL1 FOXN2 ZNF236 SP1 TRIM62
VAT1L AMBRA1 NDNF GLG1 FRMD6 GDNF KCND2 BBX BCL9 HIC2 RALGPS2 EIF3J TRMT9B ERN1 ANGEL2 GPR173 RAB8B NCOR2 HYCC1 AFF4 PRKAB1 TBP CNOT6 SLC16A10 AP5M1
DGKH PIP4K2A PBX3 AKT2 GLCCI1 DFFA WDFY2 TMX4 MAP2 CLIP1 ABCA1 PPP1R9A GRID2 FNDC3B KDM3B PPP2R2C KCMF1 DOCK4 DLGAP2 SENP5 CECR2 TPCN1 DOT1L RPE RBFOX2
ZNF771 MFHAS1 VTI1A ZBTB12 SMARCD1 FRMD4A FERMT2 MAP3K1 AHNAK ETF1 GBX2 USP31 CCNA2 CACNA2D1 RNF38 PAG1 MED1 TMEM164 NGEF IFIT5 CNTN4 NCAM1 COL9A3 OSR1 SRF
DDX3Y RIMS2 LRRTM3 BICD2 NCMAP YME1L1 GDI2 PIKFYVE BCL11B SLC24A4 BICC1 BPTF CASD1 TLN2 HSPE1-MOB4 ANGPTL3 SCN5A PAPOLG TRPV3 MEF2D WIPF1 TUBB3 FSTL4 ZNF395 PAQR3
DENND2C TEAD1 SIK2 ETV5 RLIM LIMK1 ACVR2A ZMAT3 UBE2B LEMD3 CGGBP1 DCDC2 USP47 GAN PARD3B NAB1 SPAST DCUN1D1 FBXW2 ABCC9 KCNB1 TBL1XR1 SMURF2 HECW2 CDR2
JCAD SOX6 HIPK2 YOD1 PPP1R12B CDK19 KMT2C TRAPPC14 TIAL1 EED STARD13 KANK1 R3HDM2 ATAD2B ARHGAP20 CASR FAT3 KCNK12 GABPA ASAP1 CHSY3 SHROOM2 MAF WASF1 GPATCH8
KCNJ15 CLIP2 TLCD5 CHD2 SCN3B ARHGAP26 RUNX1T1 ABAT ST8SIA3 SLC35E2A CDK12 SNTB2 CNST LRRC8A ZCCHC14 RPRD1A NOTCH1 SMAD9 DCAF7 JAZF1 BPNT2 ATXN1 SERPINC1 ZNF516 CLOCK
HAS2 CAB39 KSR1 GLIPR2 BRWD1 AVL9 SYNJ1 NUDT3 PTPN14 ZC3H6 TIMP2 DENND5A PTP4A1 NPTX1 SDK2 CHST2 LEPROTL1 SIAH1 CLASP2 GAD2 PLCXD3 COPS2 FGF10 NDST1 BACH2
TP53INP1 PTGDR ZNF292 FRS2 ZBTB20 ANKRD28 RELCH CASZ1 CASK UBN2 THSD7A MED6 TAFA5 SIN3A QKI POU6F1 CAMSAP2 PTPN13 MYT1 DAG1 EP300 HNRNPK NIPBL RBBP8 CSNK1G3
MYPN CSMD3 JADE3 ARID5B CDC27 TP73 SCN2A IL6ST EIF4E MED13 CHD9 MXI1 MAFG CREB1 MAP4K4 TARDBP TRIM71 TTC5 SLC38A4 VLDLR FMR1 CEP350 ARL3 MAP1B AAK1
KIF26B USP6NL NUFIP2 TBC1D22B EFNB2 SEC24A FOXK1 LYPLA2 MCC NEO1 PALS1 PEAK1 TRIM2 RASA2 PRMT7 AFF3 GSE1 SLF2 LHX9 CHD1 OTUD4 RIMS3 PPP1CB PDE7B MPRIP
IPO8 ENDOD1 SEC61A2 ZNF652 SCN1A DCUN1D3 PTDSS1 PLXNC1 ADCY2 GATA2 KATNAL1 DACH1 CCDC186 STX1A NEDD4L FOXP1 ZNF281 VCPIP1 PHF12 CALHM1 SRRM4 FREM2 ANKRD52 CBX8 ARHGEF17
NRBF2 NPNT NIP7 CHMP5 MOSPD2 MIER3 TOR1AIP1 FUT4 NR2C2 SLC6A6 TLN1 PPFIBP1 DPY19L1 ERBB4 ZFAND5 PPP1R10 PTAR1 SAMD8 ATMIN TAF1D ZFHX4 SORT1 PAK5 RFX7 WBP1L
ADCY9 PCSK5 NR3C1 FAM168B SFXN1 KCNQ4 SYNJ2BP ELMOD2 RNF169 TAF4 HCFC2 JAKMIP2 MATR3 HNF1B RAB4A ACVR2B CPT1A EFNA5 SLC6A17 PLEKHA6 ARL14EPL HCCS SPRYD4 KCND3 TMPPE
AGAP1 GOLIM4 RNF24 SLC38A2 PARD6B CUL5 YWHAB SLC1A2 INTS6L KLF13 FOXF2 PFN2 ARHGEF1 NACC2 NOVA2 CYTH3 PITPNM3 PAK6 SRP72 CELF2 GRK5 TOGARAM1 PTBP1 FYN CACHD1
SEC31B RIPK2 SYT1 SHC1 DTNA SETD7 TBX5 COL4A3 ZIC3 OXR1 PTEN DCAF5 TJP1 RBM26 SRSF2 NAPB FBXL16 CEP85L TXLNG SLC31A1 NKD1 SRGAP1 DDX3X BMI1 DYRK2
FARP1 TRPM3 CDC42EP3 MOCS1 KRR1 ERGIC2 PLXNA4 LPIN2 CDH6 RLF DCAF17 SMURF1 HOXA5 SESN3 LMO4 FBXO22 CEP97 FIGN UBA6 JMY DHX9 FAM107B PROX1 CDX4 ULK2
CDK13 RAC1 WDR12 NCOA7 SLC5A3 PLXNA2 WDFY3 CNOT4 FOSL2 CPED1 USH2A NTPCR KBTBD8 GNAI3 SMAD7 POLK ZMYM4 IRS1 RTF1 CDH7 MARCHF8 RNF11 ZNF217 MLEC EMB
IQSEC2 FGF18 DNMT3A WNK3 CHSY1 DDIT4 SBF1 PRKG1 ESRRG SBSPON AFF1 TRIO PDPK1 MYO9A DLC1 MBD5 ERLIN1 SWAP70 MINDY2 UBXN7 PRDM1 SPRED1 NECTIN4 PAK3 HIVEP3
TMEM245 KANK2 TENM1 STYX ATXN1L ZFX OSMR ETS2 CDYL2 SDC2 ST6GALNAC5 HIPK1 CAND1 PKD1 PCNX1 RPS6KA2 ROBO2 LAMC1 ELAVL4 DESI1 CCDC177 DNAJB14 MBNL1 RSRC2 GPR107
ATL2 PISD PTCHD3 PHB2 LATS2 ZNF697 AC068987.1 CDYL GFI1 ZDHHC18 HCN1 APAF1 CAMK2D UBE2J1 TEC GM2A RAB7A STRN3 DENND5B SLC4A4 WWC3 GREM2 JAKMIP3 PSME4 KRT80
ZBTB38 PLPPR4 CADM1 GAB1 TMEM14A PIP4K2B CCNJL RPS6KA3 SAR1B GPRIN3 TENT5C MYCN PKP1 LRIG1 ATP2A2 CTBP2 KMT5B KRAS SLC23A2 COMMD3-BMI1 PRPF38B FBXW11 ZNF362 CHN2 GPC6
ASXL3 UBQLN1 TBCEL ATP11B ESRP1 GOSR2 AUTS2 ZC3H4 CELF1 GPR63 FLT1 ZNF662 GIGYF1 BRWD3 SEPHS1 ZNF365 ONECUT2 GALNT2 PIK3CB STXBP6 CDC73 SH3PXD2A SOCS6 A1CF PDS5B
EGR3 GABBR2 GRIP1 NEK10 TUBB RAPGEF1 SOX5 KDM1B VASH1 GATAD2B ATF7IP RBFOX1 NCOA3 ZNF711 HOOK1 MAPK1IP1L CCNT2 ANK3 PHF21A DHX36 NKAP RGL1 CBX5 YWHAQ PPP6C
SPATA2 RAB3B MOB4 GRIN2A IGF2R ZBTB16 SLC2A3 KLF9 PHTF2 EIF4E3 SLC30A10 LPIN1 NRP2 ITSN1 UGCG SYNCRIP USP46 SOAT1 ST3GAL2 WDR82 ANO6 NUMB BRMS1L AGO2 THRA
ARIH2 MEX3D ARHGDIA ROCK2 DR1 MRPS25 NPC1 IGSF3 CILK1 C2orf68 FGF12 NEK9 ZBTB5 LCOR PRKCA PPP2R5C CTNND2 GREB1L KCTD16 EIF5B CBX4 KLF3 DIXDC1 ATP6V0A2 BCL2
PAPLN NUP153 ERC1 PTCH1 SLC4A7 PRRG4 ACTR3 KMT2E MYZAP PLEKHM3 ELL TRHDE NECTIN1 NFASC ATP11C CNNM2 CCDC117 SYVN1 XIAP GDF6 XKR4 PPP1R9B ACTR1A BLTP3A TAOK1
PCDH19 TCF4 PHLDB1 ANKH WHAMM GNA13 REEP1 MARF1 DACT1 SMAD2 CREB5 DMD CACNA1C

microRNA family: miR-200bc-3p/429 (seed AAUACUG)
Members: hsa-miR-200b-3p UAAUACUGCCUGGUAAUGAUGA; hsa-miR-200c-3p UAAUACUGCCGGGUAAUGAUGGA; hsa-miR-429 UAAUACUGUCUGGUAAAACCGU
